Abnormal Peripheral Lymph Node Morphology MP:0008463
Mus musculus, Enrichr library MGI Mammalian Phenotype Level 4 2024

Set type: genes associated with a phenotype
Resource: http://www.informatics.jax.org/

Genes (9):
- Tcirg1 (T cell, immune regulator 1, ATPase, H+ transporting, lysosomal V0 protein A3)
- Nfkb2 (nuclear factor of kappa light polypeptide gene enhancer in B cells 2, p49/p100)
- Peli1 (pellino 1)
- Cbfb (core binding factor beta)
- Dsg4 (desmoglein 4)
- Sharpin (SHANK-associated RH domain interacting protein)
- Ikzf1 (IKAROS family zinc finger 1)
- Ctnnb1 (catenin beta 1)
- Dck (deoxycytidine kinase)
